# Nrf1

Organism: Mus musculus
Source: miEAA, NPInter mature

microRNAs (6):
- mmu-miR-1192
- mmu-miR-193a-3p
- mmu-miR-193b-3p
- mmu-miR-495-3p
- mmu-miR-5127
- mmu-miR-532-5p
